microRNA set: negative regulation of amyloid precursor protein biosynthetic process (GO:0042985)
Species: Mus musculus
Database: miEAA, GO Annotations indirect mature

microRNAs (8):
- mmu-miR-328-3p
- mmu-miR-190a-5p
- mmu-miR-9-5p
- mmu-miR-324-3p
- mmu-miR-362-5p
- mmu-miR-301b-3p
- mmu-miR-17-5p
- mmu-miR-298-5p
